GO term: guanosine catabolic process
Species: Danio rerio
Database: Gene Ontology annotations
Description: The chemical reactions and pathways resulting in the breakdown of guanine, guanine riboside, a nucleoside with a wide species distribution.
Identifier: GO:0046115
Synonyms: guanosine breakdown; guanosine catabolism; guanosine degradation
Parent terms: is a guanosine metabolic process; is a guanosine-containing compound catabolic process
Aspect: biological process
Evidence codes: IBA biological aspect of ancestor

Genes annotated directly (1):
- pnp6 (purine nucleoside phosphorylase 6): involved in, IBA
